# Alcoholic hepatitis

Organism: Homo sapiens
Source: miEAA, MNDR precursor

microRNAs (2):
- hsa-let-7b
- hsa-mir-212
